Factor: RXRA (retinoid X receptor alpha)
Organism: Homo sapiens
Source: GTRD 20.06 (part 8 of 9)
Method: at least one ChIP-seq meta-cluster of the factor in the promoter, -1000 to +100 bp from the transcription start site

Bound genes, continued:
PYY, PZP, QARS1, QDPR, QKI, QNG1, QPCT, QPCTL, QPRT, QRFP, QRFPR, QRICH1, QRICH2, QRSL1, QRSL1P3, QSER1, QSOX1, QSOX2, QTGAL, QTMAN, QTRT1, QTRT2, R3HCC1, R3HCC1L, R3HDM1,
R3HDM2, R3HDM2-DT, R3HDM4, R3HDML, R3HDML-AS1, RAB10, RAB11A, RAB11B, RAB11B-AS1, RAB11FIP1, RAB11FIP2, RAB11FIP3, RAB11FIP4, RAB11FIP5, RAB12, RAB13, RAB14, RAB17, RAB17-DT, RAB18, RAB19, RAB1A, RAB1B, RAB20, RAB21,
RAB22A, RAB23, RAB24, RAB25, RAB26, RAB27A, RAB27B, RAB28, RAB29, RAB2A, RAB2B, RAB30, RAB30-DT, RAB31, RAB32, RAB33B, RAB33B-AS1, RAB34, RAB35, RAB35-AS1, RAB37, RAB39A, RAB3A, RAB3B, RAB3C,
RAB3D, RAB3GAP2, RAB3IL1, RAB3IP, RAB3IP-DT, RAB40B, RAB40C, RAB41, RAB42, RAB43, RAB44, RAB4A, RAB4A-AS1, RAB4B, RAB5A, RAB5B, RAB5C, RAB5IF, RAB6A, RAB7A, RAB7B, RAB8A, RAB8B, RAB9A, RAB9B,
RABAC1, RABEP1, RABEP2, RABEPK, RABGAP1, RABGAP1L, RABGAP1L-DT, RABGEF1, RABGGTA, RABGGTB, RABIF, RABL2A, RABL2B, RABL3, RABL6, RAC1, RAC2, RAC3, RACGAP1, RACK1, RACK1P2, RAD1, RAD17, RAD18, RAD21,
RAD21-AS1, RAD21L1, RAD23A, RAD23B, RAD23BP1, RAD50, RAD51, RAD51-AS1, RAD51AP1, RAD51AP2, RAD51B, RAD51C, RAD51D, RAD52, RAD54B, RAD54L, RAD9A, RAD9B, RADIL, RADX, RAE1, RAET1G, RAET1K, RAF1, RAG1,
RAI1, RAI14, RALA, RALB, RALBP1, RALBP1P1, RALGAPA1, RALGAPA1P1, RALGAPA2, RALGAPB, RALGDS, RALGPS1, RALGPS2, RALY, RALYL, RAMAC, RAMP1, RAMP2, RAMP2-AS1, RAN, RANBP1, RANBP10, RANBP17, RANBP2, RANBP3,
RANBP3-DT, RANBP3L, RANBP6, RANBP9, RANGAP1, RANGRF, RAP1A, RAP1B, RAP1GAP, RAP1GAP2, RAP1GDS1, RAP2A, RAP2B, RAP2C, RAP2C-AS1, RAPGEF1, RAPGEF2, RAPGEF3, RAPGEF4, RAPGEF4-AS1, RAPGEF5, RAPGEF6, RAPGEFL1, RAPSN, RARA,
RARB, RARG, RARRES1, RARRES2, RARRES2P5, RARS1, RARS2, RASA1, RASA3, RASAL2, RASAL2-AS1, RASAL3, RASD1, RASD2, RASEF, RASGEF1A, RASGEF1B, RASGEF1C, RASGRF1, RASGRF2, RASGRP2, RASGRP3, RASGRP4, RASIP1, RASL10A,
RASL10B, RASL11A, RASL11B, RASL12, RASSF1, RASSF1-AS1, RASSF2, RASSF3, RASSF3-AS1, RASSF4, RASSF5, RASSF6, RASSF7, RASSF8, RASSF8-AS1, RAVER1, RAVER2, RB1, RB1-DT, RB1CC1, RBAK, RBAK-RBAKDN, RBBP4, RBBP5, RBBP6,
RBBP7, RBBP8, RBBP8NL, RBBP9, RBCK1, RBFA, RBFADN, RBFOX1, RBFOX2, RBFOX3, RBIS, RBKS, RBL1, RBL2, RBM10, RBM12, RBM12B, RBM12B-DT, RBM14, RBM14-RBM4, RBM15, RBM15-AS1, RBM15B, RBM17, RBM18,
RBM19, RBM20, RBM22, RBM23, RBM24, RBM25, RBM26, RBM26-AS1, RBM27, RBM27-POU4F3, RBM28, RBM3, RBM33, RBM33-DT, RBM34, RBM38, RBM39, RBM39P1, RBM4, RBM42, RBM43, RBM44, RBM45, RBM46, RBM47,
RBM48, RBM4B, RBM5, RBM6, RBM7, RBM8A, RBMS1, RBMS2, RBMS3, RBMS3-AS2, RBMS3-AS3, RBMX, RBMX2, RBMXL1, RBMXL2, RBMY2FP, RBP1, RBP4, RBP5, RBPJ, RBPJL, RBPMS, RBPMS-AS1, RBPMS2, RBSN,
RBX1, RC3H1, RC3H1-DT, RC3H2, RCAN1, RCAN2, RCAN2-DT, RCAN3, RCBTB1, RCBTB2, RCC1, RCC1L, RCC2, RCC2-AS1, RCCD1, RCE1, RCHY1, RCL1, RCN1, RCN2, RCN3, RCOR1, RCOR2, RCOR3, RD3L,
RDH10, RDH10-AS1, RDH11, RDH12, RDH13, RDH14, RDH16, RDH5, RDM1P5, RDUR, RDX, RDXP1, REC114, REC8, RECK, RECQL4, RECQL5, REEP1, REEP2, REEP3, REEP4, REEP5, REEP6, REG4, REL,
REL-DT, RELA, RELCH, RELL1, RELL2, RELT, REM1, REN, RENBP, REP15, REPIN1, REPIN1-AS1, REPS1, RER1, RERE, RERG, RERG-AS1, RERGL, RESF1, RESP18, REST, RET, RETN, RETNLB, RETREG1,
RETREG2, RETREG3, RETSAT, REV1, REV3L, REX1BD, REXO1, REXO2, REXO4, REXO5, RF02164, RFC1, RFC2, RFC3, RFC4, RFC5, RFESD, RFFL, RFK, RFNG, RFPL1, RFPL2, RFPL3, RFT1, RFTN1,
RFWD3, RFX1, RFX2, RFX2-AS1, RFX3, RFX4, RFX5, RFX5-AS1, RFX7, RFX8, RFXANK, RFXAP, RGCC, RGL1, RGL2, RGL3, RGL4, RGMA, RGMB, RGMB-AS1, RGN, RGP1, RGPD3, RGPD8, RGR,
RGS10, RGS11, RGS12, RGS14, RGS16, RGS18, RGS19, RGS2, RGS20, RGS22, RGS3, RGS4, RGS5, RGS6, RGS7, RGS9, RGS9BP, RGSL1, RHBDD1, RHBDD2, RHBDD3, RHBDF1, RHBDF2, RHBDL2, RHBDL3,
RHBG, RHCE, RHEB, RHEBL1, RHEX, RHNO1, RHOA, RHOB, RHOBTB1, RHOBTB2, RHOBTB2-AS1, RHOBTB3, RHOC, RHOD, RHOF, RHOG, RHOH, RHOJ, RHOQ, RHOT1, RHOT1P1, RHOT2, RHOU, RHPN1, RHPN1-AS1,
RIBC1, RIBC2, RIC1, RIC3, RIC3-DT, RIC8A, RIC8B, RICTOR, RIDA, RIDAP1, RIF1, RIGI, RILP, RILPL1, RILPL2, RIMBP2, RIMKLB, RIMOC1, RIMS1, RIMS2, RIMS3, RIMS4, RIN1, RIN2, RIN3,
RINL, RINT1, RIOK1, RIOK2, RIOK3, RIOX1, RIOX2, RIPK1, RIPK2, RIPK3, RIPK4, RIPOR1, RIPOR2, RIPOR3, RIPPLY2, RIPPLY3, RIT1, RITA1, RLF, RLIG1, RLIM, RLIMP3, RMC1, RMDN1, RMDN2,
RMDN3, RMI1, RMI2, RMND1, RMND5A, RMND5B, RMP24, RMP64, RMRP, RN7SK, RN7SKP11, RN7SKP114, RN7SKP127, RN7SKP130, RN7SKP134, RN7SKP175, RN7SKP190, RN7SKP192, RN7SKP193, RN7SKP210, RN7SKP22, RN7SKP232, RN7SKP258, RN7SKP283, RN7SKP29,
RN7SKP297, RN7SKP54, RN7SKP55, RN7SKP72, RN7SKP8, RN7SKP9, RN7SKP92, RN7SL1, RN7SL105P, RN7SL108P, RN7SL121P, RN7SL138P, RN7SL144P, RN7SL145P, RN7SL147P, RN7SL160P, RN7SL188P, RN7SL198P, RN7SL2, RN7SL22P, RN7SL230P, RN7SL237P, RN7SL241P, RN7SL244P, RN7SL25P,
RN7SL28P, RN7SL3, RN7SL30P, RN7SL319P, RN7SL32P, RN7SL337P, RN7SL341P, RN7SL346P, RN7SL353P, RN7SL356P, RN7SL359P, RN7SL363P, RN7SL371P, RN7SL382P, RN7SL38P, RN7SL418P, RN7SL42P, RN7SL432P, RN7SL435P, RN7SL444P, RN7SL446P, RN7SL471P, RN7SL472P, RN7SL473P, RN7SL494P,
RN7SL49P, RN7SL521P, RN7SL525P, RN7SL554P, RN7SL555P, RN7SL569P, RN7SL575P, RN7SL583P, RN7SL606P, RN7SL635P, RN7SL646P, RN7SL653P, RN7SL665P, RN7SL681P, RN7SL684P, RN7SL688P, RN7SL704P, RN7SL705P, RN7SL716P, RN7SL736P, RN7SL740P, RN7SL750P, RN7SL769P, RN7SL774P, RN7SL824P,
RN7SL828P, RN7SL832P, RN7SL834P, RN7SL835P, RN7SL838P, RN7SL847P, RNA5-8SP2, RNA5-8SP5, RNA5-8SP6, RNA5SP131, RNA5SP132, RNA5SP139, RNA5SP146, RNA5SP152, RNA5SP155, RNA5SP158, RNA5SP174, RNA5SP175, RNA5SP18, RNA5SP180, RNA5SP19, RNA5SP196, RNA5SP200, RNA5SP206, RNA5SP208,
RNA5SP21, RNA5SP22, RNA5SP221, RNA5SP227, RNA5SP237, RNA5SP242, RNA5SP243, RNA5SP252, RNA5SP283, RNA5SP288, RNA5SP333, RNA5SP334, RNA5SP353, RNA5SP357, RNA5SP358, RNA5SP359, RNA5SP372, RNA5SP379, RNA5SP390, RNA5SP393, RNA5SP40, RNA5SP41, RNA5SP415, RNA5SP429, RNA5SP439,
RNA5SP440, RNA5SP441, RNA5SP456, RNA5SP477, RNA5SP478, RNA5SP481, RNA5SP488, RNA5SP492, RNA5SP493, RNA5SP519, RNA5SP528, RNA5SP530, RNA5SP531, RNA5SP532, RNA5SP60, RNA5SP74, RNA5SP77, RNA5SP85, RNA5SP88, RNA5SP89, RNA5SP95, RNASE11, RNASE2, RNASE4, RNASE7,
RNASEH1, RNASEH1-DT, RNASEH2A, RNASEH2B, RNASEH2C, RNASEK, RNASEK-C17orf49, RNASET2, RND1, RND2, RND3, RNF10, RNF103, RNF103-CHMP3, RNF11, RNF111, RNF112, RNF113A, RNF114, RNF115, RNF121, RNF122, RNF123, RNF125, RNF126,
RNF126P1, RNF128, RNF13, RNF130, RNF135, RNF138, RNF139, RNF139-DT, RNF14, RNF141, RNF144A, RNF144B, RNF145, RNF146, RNF149, RNF14P2, RNF14P3, RNF150, RNF152, RNF157, RNF157-AS1, RNF166, RNF167, RNF168, RNF169,
RNF17, RNF170, RNF180, RNF181, RNF182, RNF185, RNF186, RNF186-AS1, RNF187, RNF19A, RNF19B, RNF2, RNF20, RNF207, RNF208, RNF212, RNF212B, RNF213, RNF213-AS1, RNF214, RNF215, RNF216, RNF216P1, RNF217, RNF217-AS1,
RNF220, RNF223, RNF224, RNF227, RNF24, RNF25, RNF26, RNF31, RNF32, RNF32-DT, RNF34, RNF38, RNF39, RNF4, RNF40, RNF41, RNF43, RNF44, RNF5, RNF6, RNF7, RNF8, RNFT1, RNFT1-DT, RNFT2,
RNGTT, RNH1, RNLS, RNMT, RNPC3, RNPC3-DT, RNPEP, RNPEPL1, RNPS1, RNU1-103P, RNU1-108P, RNU1-119P, RNU1-123P, RNU1-19P, RNU1-24P, RNU1-33P, RNU1-38P, RNU1-46P, RNU1-47P, RNU1-5P, RNU1-78P, RNU1-8P, RNU1-93P, RNU105B, RNU11,
RNU11-6P, RNU12, RNU2-17P, RNU2-2, RNU2-32P, RNU2-37P, RNU2-4P, RNU2-51P, RNU2-63P, RNU2-6P, RNU2-8P, RNU4-10P, RNU4-2, RNU4-32P, RNU4-38P, RNU4-41P, RNU4-44P, RNU4-47P, RNU4-48P, RNU4-49P, RNU4-53P, RNU4-69P, RNU4ATAC, RNU5A-1, RNU5A-8P,
RNU5B-1, RNU5D-1, RNU5E-1, RNU5E-4P, RNU5E-6P, RNU5F-1, RNU5F-2P, RNU5F-7P, RNU5F-8P, RNU6-1, RNU6-1005P, RNU6-1008P, RNU6-1014P, RNU6-1028P, RNU6-103P, RNU6-1044P, RNU6-1055P, RNU6-1057P, RNU6-1061P, RNU6-1086P, RNU6-1088P, RNU6-1094P, RNU6-1099P, RNU6-1102P, RNU6-1105P,
RNU6-1106P, RNU6-1116P, RNU6-1121P, RNU6-112P, RNU6-1158P, RNU6-117P, RNU6-1180P, RNU6-1223P, RNU6-1231P, RNU6-1233P, RNU6-1236P, RNU6-1238P, RNU6-1262P, RNU6-1266P, RNU6-1273P, RNU6-1276P, RNU6-1290P, RNU6-1291P, RNU6-1301P, RNU6-1306P, RNU6-1309P, RNU6-1310P, RNU6-1322P, RNU6-140P, RNU6-145P,
RNU6-154P, RNU6-163P, RNU6-188P, RNU6-189P, RNU6-196P, RNU6-2, RNU6-237P, RNU6-259P, RNU6-263P, RNU6-26P, RNU6-287P, RNU6-299P, RNU6-313P, RNU6-316P, RNU6-323P, RNU6-327P, RNU6-340P, RNU6-371P, RNU6-378P, RNU6-391P, RNU6-394P, RNU6-395P, RNU6-409P, RNU6-433P, RNU6-449P,
RNU6-450P, RNU6-485P, RNU6-514P, RNU6-524P, RNU6-53P, RNU6-563P, RNU6-564P, RNU6-599P, RNU6-60P, RNU6-615P, RNU6-628P, RNU6-62P, RNU6-643P, RNU6-645P, RNU6-653P, RNU6-665P, RNU6-678P, RNU6-696P, RNU6-7, RNU6-725P, RNU6-728P, RNU6-745P, RNU6-746P, RNU6-797P, RNU6-8,
RNU6-805P, RNU6-807P, RNU6-813P, RNU6-821P, RNU6-823P, RNU6-826P, RNU6-859P, RNU6-862P, RNU6-864P, RNU6-878P, RNU6-880P, RNU6-881P, RNU6-883P, RNU6-89P, RNU6-9, RNU6-913P, RNU6-919P, RNU6-923P, RNU6-925P, RNU6-927P, RNU6-92P, RNU6-930P, RNU6-943P, RNU6-944P, RNU6-951P,
RNU6-953P, RNU6-983P, RNU6-985P, RNU6-991P, RNU6-992P, RNU6ATAC, RNU6ATAC15P, RNU6ATAC32P, RNU6ATAC40P, RNU7-14P, RNU7-160P, RNU7-169P, RNU7-172P, RNU7-182P, RNU7-183P, RNU7-188P, RNU7-194P, RNU7-195P, RNU7-27P, RNU7-70P, RNVU1-14, RNVU1-15, RNVU1-19, RNVU1-2, RNVU1-21,
RNVU1-27, RNVU1-28, RNVU1-3, RNVU1-32, RNVU1-34, RNVU1-4, RNVU1-6, RNY1, RNY1P13, RNY1P15, RNY1P16, RNY3, RNY3P11, RNY3P3, RNY3P9, RNY4, RNY4P10, RO60, ROBO1, ROBO3, ROBO4, ROCK1, ROCK1P1, ROCK2, ROGDI,
ROM1, ROMO1, ROPN1B, ROPN1L, ROR1, ROR2, RORA, RORA-AS1, RORC, ROS1, ROSSALIND, RP1, RP2, RP9, RP9P, RPA1, RPA2, RPA3, RPAIN, RPAP1, RPAP2, RPAP3, RPE, RPF1, RPF2,
RPGR, RPGRIP1, RPGRIP1L, RPH3A, RPH3AL, RPH3AL-AS1, RPIA, RPL10, RPL10A, RPL10AP11, RPL10AP4, RPL10AP6, RPL10L, RPL10P17, RPL11, RPL12, RPL12P3, RPL13, RPL13A, RPL13AP20, RPL13AP27, RPL13AP3, RPL13AP6, RPL13P12, RPL13P5,
RPL13P6, RPL14, RPL14P3, RPL15, RPL17, RPL17-C18orf32, RPL17P2, RPL17P21, RPL17P4, RPL18, RPL18A, RPL18P11, RPL19, RPL19P14, RPL19P15, RPL21, RPL21P1, RPL21P122, RPL21P126, RPL21P18, RPL21P2, RPL21P24, RPL21P25, RPL21P27, RPL21P36,
RPL21P42, RPL21P43, RPL21P76, RPL21P87, RPL21P96, RPL22, RPL22L1, RPL22P19, RPL23, RPL23A, RPL23AP18, RPL23AP21, RPL23AP42, RPL23AP5, RPL23AP7, RPL23AP79, RPL23AP82, RPL23AP91, RPL24, RPL24P8, RPL26, RPL26L1, RPL26L1-AS1, RPL26P13, RPL26P5,
RPL27, RPL27A, RPL27AP6, RPL28, RPL29, RPL3, RPL30, RPL30P12, RPL31, RPL31P13, RPL31P16, RPL31P24, RPL31P25, RPL31P29, RPL31P46, RPL31P50, RPL32, RPL32P23, RPL32P27, RPL32P3, RPL34, RPL34-DT, RPL34P18, RPL34P29, RPL35,
RPL35A, RPL35AP, RPL35AP17, RPL35P5, RPL36, RPL36A, RPL36A-HNRNPH2, RPL36AL, RPL36AP21, RPL36P11, RPL36P12, RPL36P19, RPL37, RPL37A, RPL37A-DT, RPL37AP4, RPL37P9, RPL38, RPL39, RPL39L, RPL39P28, RPL4, RPL41, RPL4P4, RPL4P6,
RPL5, RPL5P21, RPL6, RPL7, RPL7A, RPL7AP26, RPL7AP47, RPL7AP73, RPL7AP77, RPL7AP8, RPL7L1, RPL7L1P8, RPL7P30, RPL7P44, RPL7P53, RPL7P57, RPL8, RPL8P4, RPL8P5, RPL9, RPL9P14, RPL9P2, RPL9P25, RPLP0, RPLP0P12,
RPLP0P2, RPLP1, RPLP2, RPN1, RPN2, RPP14, RPP21, RPP25L, RPP30, RPP38, RPP38-DT, RPP40, RPPH1, RPRD1A, RPRD1B, RPRD2, RPRM, RPS10, RPS10-NUDT3, RPS10P13, RPS10P6, RPS11, RPS11P4, RPS12, RPS12P6,
RPS12P9, RPS13, RPS13P6, RPS13P8, RPS14, RPS14P1, RPS15, RPS15A, RPS15AP1, RPS15AP29, RPS15AP30, RPS15P2, RPS15P5, RPS15P6, RPS15P8, RPS16, RPS16P7, RPS17, RPS17P10, RPS17P6, RPS18, RPS19, RPS19BP1, RPS19P1, RPS2,
RPS20, RPS20P15, RPS20P28, RPS20P29, RPS20P31, RPS21, RPS21-DT, RPS21P1, RPS23, RPS24, RPS24P17, RPS24P5, RPS25, RPS25P7, RPS26, RPS26P48, RPS27, RPS27A, RPS27AP6, RPS27L, RPS27P26, RPS28, RPS29, RPS2P1, RPS2P10,
RPS2P11, RPS2P17, RPS2P18, RPS2P24, RPS2P28, RPS2P29, RPS2P30, RPS2P31, RPS2P33, RPS2P34, RPS2P37, RPS2P40, RPS2P46, RPS2P48, RPS2P50, RPS2P52, RPS2P53, RPS2P54, RPS2P6, RPS2P8, RPS3, RPS3A, RPS3AP18, RPS4X, RPS4XP15,
RPS4XP16, RPS4Y1, RPS4Y1P1, RPS5, RPS5P5, RPS6, RPS6KA1, RPS6KA2, RPS6KA3, RPS6KA4, RPS6KA5, RPS6KB1, RPS6KB2, RPS6KC1, RPS6KL1, RPS6P17, RPS7, RPS7P1, RPS8, RPS9, RPSA, RPSAP17, RPSAP31, RPSAP52, RPSAP54,
RPSAP59, RPSAP70, RPTOR, RPUSD1, RPUSD2, RPUSD3, RPUSD4, RRAD, RRAGA, RRAGB, RRAGC, RRAGC-DT, RRAGD, RRAS, RRAS2, RRBP1, RRBP1P1, RREB1, RRM1, RRM2, RRM2B, RRN3, RRN3P1, RRP1, RRP12,
RRP15, RRP1B, RRP36, RRP7A, RRP7BP, RRP8, RRP9, RRS1, RRS1-DT, RSAD1, RSAD2, RSBN1, RSBN1L, RSF1, RSKR, RSL1D1, RSL24D1, RSPH1, RSPH1-DT, RSPH14, RSPH3, RSPH4A, RSPH6A, RSPH9, RSPO1,
RSPO2, RSPO3, RSPRY1, RSRC1, RSRC2, RSRP1, RSU1, RTBDN-AS1, RTCA, RTCB, RTEL1, RTEL1-TNFRSF6B, RTF1, RTF2, RTKN, RTKN2, RTL10, RTL8A, RTL8B, RTL8C, RTL9, RTN1, RTN2, RTN3, RTN4,
RTN4IP1, RTN4R, RTN4RL1, RTN4RL1-AS1, RTN4RL2, RTP3, RTP4, RTRAF, RTTN, RUBCN, RUBCNL, RUFY1, RUFY2, RUFY3, RUFY4, RUMY1, RUMY2, RUNDC1, RUNDC3A, RUNDC3B, RUNX1T1, RUNX2, RUNX3, RUSC1, RUSC1-AS1,
RUSC2, RUSF1, RUSF1-DT, RUVBL1, RUVBL1-AS1, RUVBL2, RWDD1, RWDD2A, RWDD2B, RWDD3, RWDD3-DT, RWDD4, RXFP1, RXFP3, RXFP4, RXRA, RXRB, RXRG, RXYLT1, RYK, RYR1, RYR2, RYR3, RYR3-DT, S100A10,
S100A11, S100A12, S100A13, S100A14, S100A15A, S100A16, S100A2, S100A3, S100A4, S100A5, S100A6, S100A7A, S100A8, S100A9, S100B, S100P, S100PBP, S1PR1, S1PR2, S1PR3, S1PR4, SAA1, SAA2, SAA2-SAA4, SAA4,
SAAL1, SAC3D1, SACK1A, SACK1A-AS1, SACK1B, SACK1D, SACK1E, SACK1F, SACK1G, SACK1H, SACM1L, SACS, SAE1, SAFB, SAFB2, SAG, SAILR, SALL1, SALL2, SALL3, SALL4, SALL4P1, SALL4P5, SAMD10, SAMD11,
SAMD13, SAMD14, SAMD15, SAMD3, SAMD4A, SAMD4B, SAMD5, SAMD8, SAMD9, SAMHD1, SAMM50, SAMSN1, SAMTOR, SANBR, SAP130, SAP18, SAP18P1, SAP25, SAP30, SAP30-DT, SAP30BP, SAP30BP-AS1, SAP30L, SAP30L-AS1, SAPCD2,
SAPCD2P2, SAR1A, SAR1B, SARAF, SARDH, SARM1, SARNP, SARS1, SARS2, SART1, SART3, SASH1, SASH3, SASS6, SAT1, SAT1-DT, SAT2, SATB1, SATB2, SATB2-AS1, SAV1, SAXO1, SAXO2, SAXO3, SAXO4,
SAXO5, SAXO6, SAYSD1, SBDS, SBDSP1, SBF1, SBF1P1, SBF2, SBF2-AS1, SBK2, SBNO1, SBNO1-AS1, SBNO2, SC5D, SCAANT1, SCAF1, SCAF11, SCAF4, SCAF8, SCAI, SCAMP1, SCAMP1-AS1, SCAMP2, SCAMP3, SCAMP4,
SCAMP5, SCAND1, SCAND3, SCAND3-AS1, SCAP, SCAPER, SCARA3, SCARA5, SCARB1, SCARB2, SCARF1, SCARF2, SCARNA13, SCARNA16, SCARNA17, SCARNA2, SCARNA21, SCARNA6, SCARNA9, SCAT1, SCAT2, SCAT8, SCD, SCFD1, SCFD2,
SCG3, SCG5, SCGB1C2, SCGB2A1, SCGB2B2, SCGB3A1, SCGN, SCHIP1, SCIMP, SCIRT, SCLT1, SCLY, SCMH1, SCMH1-DT, SCML2, SCML4, SCN1A, SCN2A, SCN3A, SCN3B, SCN4A, SCN4B, SCN5A, SCN8A, SCNN1A,
SCNN1D, SCNN1G, SCO1, SCO2, SCOC, SCP2, SCRIB, SCRN1, SCRN2, SCRN3, SCRT1, SCRT2, SCTR-AS1, SCUBE1, SCUBE1-AS1, SCUBE2, SCUBE3, SCYL1, SCYL2, SCYL3, SDAD1, SDAD1P1, SDC1, SDC2, SDC4,
SDCBP, SDCBP2, SDCBP2-AS1, SDCCAG8, SDE2, SDF2, SDF2L1, SDF4, SDHA, SDHAF1, SDHAF2, SDHAF3, SDHAF4, SDHAP1, SDHAP2, SDHAP3, SDHAP4, SDHB, SDHBP1, SDHC, SDHD, SDK1, SDK2, SDR39U1, SDR42E1,
SDS, SDSL, SEBOX, SEC11A, SEC11C, SEC13, SEC14L1, SEC14L2, SEC14L3, SEC14L4, SEC14L5, SEC16A, SEC1P, SEC22A, SEC22B, SEC22C, SEC23A, SEC23A-AS1, SEC23B, SEC23IP, SEC24A, SEC24B, SEC24B-AS1, SEC24C, SEC24D,
SEC31A, SEC31B, SEC61A1, SEC61A2, SEC61B, SEC61G, SEC61G-DT, SEC62, SEC63, SECISBP2, SECISBP2L, SECTM1, SEH1L, SEL1L, SEL1L2, SEL1L3, SELENBP1, SELENOF, SELENOH, SELENOI, SELENOK, SELENOM, SELENON, SELENOO, SELENOOLP,
SELENOP, SELENOT, SELENOV, SELENOW, SELL, SELPLG, SEM1, SEMA3A, SEMA3B, SEMA3C, SEMA3D, SEMA3F, SEMA3G, SEMA4A, SEMA4B, SEMA4C, SEMA4D, SEMA4F, SEMA4G, SEMA5A, SEMA5B, SEMA6A, SEMA6A-AS1, SEMA6A-AS2, SEMA6B,
SEMA6C, SEMA6D, SEMA7A, SENCR, SENP1, SENP2, SENP3, SENP5, SENP6, SENP7, SENP8, SEPHS1, SEPHS1P6, SEPSECS, SEPTIN1, SEPTIN10, SEPTIN11, SEPTIN12, SEPTIN2, SEPTIN3, SEPTIN4, SEPTIN4-AS1, SEPTIN5, SEPTIN6, SEPTIN7,
SEPTIN7-DT, SEPTIN7P1, SEPTIN7P11, SEPTIN7P13, SEPTIN7P2, SEPTIN7P6, SEPTIN8, SEPTIN9, SEPTIN9-DT, SERAC1, SERBP1, SERF2, SERGEF, SERHL2, SERINC1, SERINC2, SERINC3, SERINC4, SERINC5, SERP1, SERP2, SERPINA1, SERPINA10, SERPINA11, SERPINA12,
SERPINA2, SERPINA3, SERPINA4, SERPINA5, SERPINA6, SERPINA7, SERPINB1, SERPINB5, SERPINB6, SERPINB8, SERPINB9, SERPINC1, SERPINE1, SERPINE2, SERPINF1, SERPINF2, SERPING1, SERPINH1, SERPINI1, SERTAD1, SERTAD2, SERTAD3, SERTAD3-AS1, SERTM1, SESN1,
SESN2, SESN3, SESTD1, SET, SETBP1, SETBP1-DT, SETD1A, SETD1B, SETD2, SETD3, SETD4, SETD5, SETD6, SETD9, SETDB1, SETDB2, SETMAR, SETX, SEZ6, SEZ6L, SEZ6L2, SF1, SF3A1, SF3A2, SF3A3,
SF3B1, SF3B2, SF3B3, SF3B4, SF3B5, SF3B6, SFI1, SFMBT1, SFMBT2, SFPQ, SFR1, SFRP4, SFSWAP, SFT2D1, SFT2D2, SFT2D3, SFTA1P, SFTA2, SFTA3, SFTPB, SFTPC, SFTPD, SFXN1, SFXN2, SFXN3,
SFXN4, SFXN5, SGCA, SGCB, SGCE, SGCZ, SGF29, SGIP1, SGK1, SGK2, SGK3, SGMS1, SGMS2, SGO1, SGO2, SGPL1, SGPP1, SGSH, SGSM1, SGSM2, SGSM3, SGTA, SH2B1, SH2B2, SH2B3,
SH2D1B, SH2D2A, SH2D3A, SH2D3C, SH2D4A, SH2D5, SH2D6, SH3BGR, SH3BGRL, SH3BGRL2, SH3BGRL3, SH3BP1, SH3BP2, SH3BP4, SH3BP5, SH3BP5L, SH3D19, SH3GL1, SH3GL2, SH3GL3, SH3GLB1, SH3GLB2, SH3KBP1, SH3PXD2A, SH3PXD2A-AS1,
SH3PXD2B, SH3RF1, SH3RF2, SH3RF3, SH3TC1, SH3TC2, SH3TC2-DT, SH3YL1, SHANK1, SHANK2, SHANK2-AS1, SHARPIN, SHB, SHBG, SHC1, SHC2, SHC3, SHC4, SHCBP1, SHCBP1L, SHD, SHE, SHF, SHFL, SHH,
SHISA2, SHISA3, SHISA4, SHISA5, SHISA6, SHISA8, SHISA9, SHISAL1, SHISAL2A, SHISAL2B, SHKBP1, SHLD1, SHLD2, SHLD3, SHMT1, SHMT2, SHOC1, SHOC2, SHOX2, SHPK, SHPRH, SHQ1, SHROOM1, SHROOM3, SHTN1,
SIAE, SIAH1, SIAH2, SIDT1, SIDT2, SIGIRR, SIGLEC10, SIGLEC11, SIGLEC12, SIGLEC14, SIGLEC15, SIGLEC17P, SIGLEC5, SIGLEC6, SIGLEC7, SIGLEC9, SIGLECL1, SIGMAR1, SIK2, SIK3, SIKE1, SIL1, SIM1, SIM2, SIN3A,
SIN3B, SINHCAF, SIPA1, SIPA1L1, SIPA1L1-AS1, SIPA1L2, SIPA1L3, SIRAL1, SIRAL2, SIRPA, SIRPB1, SIRPB2, SIRPG, SIRT1, SIRT2, SIRT3, SIRT4, SIRT5, SIRT6, SIRT7, SIVA1, SIX1, SIX2, SIX3-AS1, SIX4,
SIX5, SKA1, SKA2, SKA3, SKAP1, SKAP2, SKI, SKIC2, SKIC3, SKIC8, SKIDA1, SKIL, SKOR1-AS1, SKP1, SKP2, SLA, SLAIN1, SLAIN2, SLAMF1, SLAMF7, SLAMF8, SLAMF9, SLBP, SLC10A1, SLC10A3,
SLC10A7, SLC11A1, SLC11A2, SLC12A1, SLC12A2, SLC12A2-DT, SLC12A4, SLC12A5, SLC12A5-AS1, SLC12A6, SLC12A7, SLC12A8, SLC12A9, SLC12A9-AS1, SLC13A2, SLC13A3, SLC13A5, SLC14A1, SLC14A2, SLC15A2, SLC15A3, SLC15A4, SLC16A1, SLC16A10, SLC16A11,
SLC16A12, SLC16A13, SLC16A14, SLC16A14P1, SLC16A2, SLC16A3, SLC16A4, SLC16A5, SLC16A6, SLC16A7, SLC16A9, SLC17A1, SLC17A2, SLC17A3, SLC17A5, SLC17A7, SLC17A8, SLC17A9, SLC18A1, SLC18A2, SLC18A2-AS1, SLC18B1, SLC19A1, SLC19A2, SLC19A3,
SLC1A1, SLC1A2, SLC1A2-AS1, SLC1A2-AS2, SLC1A3, SLC1A4, SLC1A5, SLC1A6, SLC1A7, SLC20A1, SLC20A2, SLC22A1, SLC22A10, SLC22A11, SLC22A12, SLC22A15, SLC22A16, SLC22A17, SLC22A2, SLC22A20P, SLC22A23, SLC22A3, SLC22A31, SLC22A4, SLC22A5,
SLC22A6, SLC22A7, SLC22A8, SLC22A9, SLC23A1, SLC23A2, SLC23A3, SLC24A1, SLC24A3, SLC24A4, SLC25A1, SLC25A10, SLC25A11, SLC25A12, SLC25A13, SLC25A14, SLC25A15, SLC25A16, SLC25A18, SLC25A19, SLC25A1P5, SLC25A2, SLC25A20, SLC25A21, SLC25A22,
SLC25A23, SLC25A24, SLC25A25, SLC25A26, SLC25A27, SLC25A28, SLC25A29, SLC25A3, SLC25A30, SLC25A32, SLC25A33, SLC25A34, SLC25A35, SLC25A36, SLC25A37, SLC25A38, SLC25A39, SLC25A39P2, SLC25A4, SLC25A40, SLC25A42, SLC25A44, SLC25A45, SLC25A46, SLC25A47,
SLC25A48, SLC25A5, SLC25A5-AS1, SLC25A51, SLC25A51P4, SLC25A52, SLC25A53, SLC25A6, SLC25A6P3, SLC26A1, SLC26A11, SLC26A2, SLC26A4, SLC26A5, SLC26A6, SLC26A8, SLC27A1, SLC27A2, SLC27A3, SLC27A4, SLC27A5, SLC27A6, SLC28A1, SLC28A2, SLC28A2-AS1,
SLC29A1, SLC29A2, SLC29A3, SLC29A4, SLC2A1, SLC2A1-DT, SLC2A11, SLC2A13, SLC2A14, SLC2A2, SLC2A4, SLC2A4RG, SLC2A5, SLC2A6, SLC2A8, SLC2A9, SLC2A9-AS1, SLC30A1, SLC30A10, SLC30A2, SLC30A3, SLC30A4, SLC30A5, SLC30A6, SLC30A6-DT,
SLC30A7, SLC30A8, SLC30A9, SLC31A1, SLC31A2, SLC33A1, SLC33A2, SLC34A1, SLC34A2, SLC34A3, SLC35A1, SLC35A2, SLC35A3, SLC35A4, SLC35A5, SLC35B1, SLC35B2, SLC35B3, SLC35B4, SLC35C1, SLC35D1, SLC35D2, SLC35D4, SLC35E1, SLC35E2B,
SLC35E3, SLC35E4, SLC35F2, SLC35F3, SLC35F5, SLC35F6, SLC35G1, SLC35H1, SLC36A1, SLC36A3, SLC36A4, SLC37A1, SLC37A2, SLC37A3, SLC37A4, SLC38A1, SLC38A10, SLC38A11, SLC38A12, SLC38A2, SLC38A2-AS1, SLC38A3, SLC38A4, SLC38A4-AS1, SLC38A6,
SLC38A7, SLC38A8, SLC38A9, SLC39A1, SLC39A10, SLC39A11, SLC39A12, SLC39A13, SLC39A13-AS1, SLC39A14, SLC39A3, SLC39A4, SLC39A5, SLC39A6, SLC39A7, SLC39A8, SLC39A9, SLC3A1, SLC3A2, SLC40A1, SLC41A1, SLC41A2, SLC41A3, SLC41A3-AS1, SLC43A1,
SLC43A2, SLC43A3, SLC44A1, SLC44A2, SLC44A3-AS1, SLC44A4, SLC45A1, SLC45A2, SLC45A3, SLC45A4, SLC46A1, SLC46A2, SLC46A3, SLC47A1, SLC47A2, SLC48A1, SLC49A3, SLC49A4, SLC4A10, SLC4A11, SLC4A1AP, SLC4A2, SLC4A3, SLC4A4, SLC4A5,
SLC4A7, SLC4A8, SLC4A8-AS1, SLC50A1, SLC51A, SLC51B, SLC52A1, SLC52A2, SLC52A3, SLC5A1, SLC5A10, SLC5A11, SLC5A12, SLC5A2, SLC5A3, SLC5A4-AS1, SLC5A6, SLC5A9, SLC60A1, SLC60A2, SLC60A2-DT, SLC61A1, SLC66A1, SLC66A2, SLC66A3,
SLC67A1, SLC67A1-AS, SLC67A2, SLC68A1, SLC6A1, SLC6A11, SLC6A12, SLC6A13, SLC6A16, SLC6A18, SLC6A19, SLC6A2, SLC6A20, SLC6A4, SLC6A6, SLC6A7, SLC6A9, SLC71A1, SLC71A2, SLC71A3P, SLC75A1, SLC7A1, SLC7A10, SLC7A11, SLC7A2,
SLC7A5, SLC7A5-AS1, SLC7A5P1, SLC7A6, SLC7A6OS, SLC7A7, SLC7A8, SLC7A9, SLC8A1, SLC8A2, SLC8B1, SLC9A1, SLC9A2, SLC9A3, SLC9A3-OT1, SLC9A3P3, SLC9A4, SLC9A5, SLC9A7, SLC9A7P1, SLC9A8, SLC9B1, SLC9B2, SLC9D1, SLCO1B1,
SLCO1B3, SLCO2A1, SLCO2B1, SLCO3A1, SLCO4A1, SLCO4A1-AS1, SLCO4C1, SLCO5A1, SLCO6A1, SLF1, SLF2, SLFN11, SLFN12, SLFN13, SLFN5, SLFNL1, SLIRP, SLIT1, SLIT1-AS1, SLIT2, SLIT3, SLITRK2, SLITRK5, SLITRK6, SLK,
SLMAP, SLPI, SLTM, SLU7, SLX4, SLX4IP, SLX9, SMAD1, SMAD2, SMAD3, SMAD3-AS1, SMAD4, SMAD5, SMAD6, SMAD7, SMAGP, SMAP1, SMAP2, SMARCA1, SMARCA2, SMARCA4, SMARCA5, SMARCAD1, SMARCAD1-DT, SMARCAL1,
SMARCB1, SMARCC1, SMARCC2, SMARCD1, SMARCD2, SMARCD3, SMARCE1, SMARCE1P1, SMASR, SMC1A, SMC1B, SMC2, SMC3, SMC4, SMC5, SMC6, SMCHD1, SMCO4, SMCR8, SMDT1, SMG1, SMG1P1, SMG1P3, SMG1P5, SMG1P7,
SMG5, SMG6, SMG7, SMG7-AS1, SMG8, SMG9, SMIM10L1, SMIM10L2A, SMIM10L2B, SMIM12, SMIM13, SMIM14, SMIM14-DT, SMIM15, SMIM17, SMIM19, SMIM2-AS1, SMIM20, SMIM22, SMIM24, SMIM26, SMIM28, SMIM29, SMIM29-AS1, SMIM30,
SMIM35, SMIM36, SMIM43, SMIM5, SMIM7, SMKR1, SMLR1, SMNDC1, SMO, SMOC1, SMOC2, SMOX, SMPD1, SMPD2, SMPD3, SMPD4, SMPD4BP, SMPDL3A, SMPDL3B, SMS, SMTN, SMTNL1, SMU1, SMUG1, SMURF1,
SMURF2, SMYD2, SMYD3, SMYD4, SMYD5, SNAI1, SNAI2, SNAI3, SNAI3-AS1, SNAP23, SNAP25-AS1, SNAP29, SNAP47, SNAP91, SNAPC1, SNAPC2, SNAPC3, SNAPC4, SNAPC5, SNAPC5P1, SNAPIN, SNCA, SNCAIP, SNCAIP-AS3, SND1,
SNED1, SNF8, SNHG1, SNHG10, SNHG11, SNHG12, SNHG15, SNHG16, SNHG17, SNHG18, SNHG19, SNHG20, SNHG21, SNHG25, SNHG26, SNHG28, SNHG29, SNHG3, SNHG31, SNHG32, SNHG33, SNHG4, SNHG5, SNHG7, SNHG8,
SNIP1, SNN, SNORA1, SNORA13, SNORA14B, SNORA16A, SNORA17A, SNORA17B, SNORA21, SNORA24, SNORA24B, SNORA26, SNORA27, SNORA37, SNORA47, SNORA48, SNORA50C, SNORA51, SNORA55, SNORA57, SNORA59A, SNORA5A, SNORA60, SNORA71A, SNORA71D,
SNORA73, SNORA73A, SNORA74C-1, SNORA77B, SNORA78, SNORA7A, SNORA8, SNORA80D, SNORA9, SNORC, SNORD10, SNORD101, SNORD102, SNORD104, SNORD110, SNORD115-1, SNORD115-10, SNORD115-11, SNORD115-13, SNORD115-21, SNORD115-30, SNORD115-32, SNORD115-37, SNORD115-39, SNORD115-40,
SNORD118, SNORD121B, SNORD12C, SNORD13, SNORD14, SNORD15A, SNORD16, SNORD17, SNORD18A, SNORD19, SNORD1C, SNORD2, SNORD23, SNORD25, SNORD26, SNORD27, SNORD32A, SNORD35B, SNORD37, SNORD38A, SNORD3J, SNORD42B, SNORD43, SNORD45C, SNORD46,
SNORD48, SNORD49A, SNORD51, SNORD54, SNORD55, SNORD58A, SNORD58B, SNORD59A, SNORD60, SNORD63, SNORD69, SNORD83A, SNORD84, SNORD95, snoZ196, SNRK, SNRNP200, SNRNP25, SNRNP27, SNRNP35, SNRNP40, SNRNP70, SNRPA, SNRPA1, SNRPA1-DT,
SNRPB, SNRPB2, SNRPC, SNRPD1, SNRPD2, SNRPD3, SNRPE, SNRPF, SNRPF-DT, SNRPG, SNRPGP18, SNRPN, SNTB1, SNTB1-AS2, SNTB2, SNTG1, SNTG2, SNU13, SNUPN, SNURF, SNW1, SNX1, SNX10, SNX10-AS1, SNX11,
SNX12, SNX13, SNX14, SNX15, SNX16, SNX17, SNX18, SNX19, SNX19P4, SNX2, SNX20, SNX21, SNX22, SNX24, SNX25, SNX25P1, SNX27, SNX29, SNX29P2, SNX3, SNX30, SNX30-DT, SNX31, SNX32, SNX33,
SNX4, SNX5, SNX6, SNX7, SNX8, SNX9, SNX9-AS1, SOAT1, SOAT2, SOBP, SOCS1, SOCS2, SOCS2-AS1, SOCS3, SOCS3-DT, SOCS4, SOCS5, SOCS5P3, SOCS5P5, SOCS6, SOCS7, SOD1, SOD2, SOD3, SON,
SORBS1, SORBS2, SORBS2-AS1, SORBS3, SORCS1, SORCS2, SORCS3, SORD, SORL1, SORL1-AS1, SORT1, SOS1, SOS2, SOWAHB, SOWAHC, SOWAHD, SOX10, SOX11, SOX12, SOX13, SOX18, SOX2-OT, SOX30, SOX5, SOX6,
SOX9, SOX9-AS1, SP1, SP100, SP110, SP140, SP140L, SP2, SP3, SP4, SP5, SP6, SP7, SPA17, SPAAR, SPACA1, SPACA5, SPACA6, SPACA9, SPAG1, SPAG16, SPAG17, SPAG4, SPAG5, SPAG7,
SPAG8, SPAG9, SPAM1, SPARC, SPART, SPART-AS1, SPAST, SPATA1, SPATA12, SPATA13, SPATA13-AS1, SPATA16, SPATA17, SPATA18, SPATA2, SPATA20, SPATA22, SPATA24, SPATA2L, SPATA3, SPATA31G1, SPATA32, SPATA33, SPATA4, SPATA41,
SPATA46, SPATA6, SPATA6L, SPATA7, SPATC1, SPATC1L, SPATS1, SPATS2, SPATS2L, SPC24, SPC25, SPCS1, SPCS2, SPCS3, SPCS3-AS1, SPDL1, SPDYC, SPECC1, SPECC1-DT, SPECC1L, SPECC1L-ADORA2A, SPEF1, SPEF2, SPEG, SPEN,
SPEN-AS1, SPESP1, SPG11, SPG21, SPHK1, SPHK2, SPHKAP, SPI1, SPICE1, SPIDR, SPIN1, SPIN2B, SPIN2P1, SPIN3, SPIN4, SPINDOC, SPINK2, SPINK5, SPINT1, SPINT1-AS1, SPINT2, SPIRE1, SPIRE2, SPMAP2, SPMIP10,
SPMIP3P1, SPMIP4, SPMIP6, SPMIP8, SPN, SPNS1, SPNS2, SPNS3, SPO11, SPOCD1, SPOCK1, SPOCK2, SPOCK3, SPON2, SPOP, SPOPL, SPOUT1, SPP1, SPP2, SPPL2A, SPPL2B, SPPL3, SPR, SPRED1, SPRED2,
SPRED3, SPRING1, SPRTN, SPRY1, SPRY2, SPRY4, SPRYD3, SPRYD4, SPRYD7, SPSB1, SPSB3, SPSB4, SPTAN1, SPTB, SPTBN1, SPTBN2, SPTBN4, SPTBN5, SPTLC1, SPTLC1P1, SPTLC2, SPTLC3, SPTSSA, SPTSSB, SPTY2D1,
SPX, SQLE, SQLE-DT, SQOR, SQSTM1, SRA1, SRARP, SRBD1, SRC, SRCAP, SRCAP-AS1, SRCIN1, SRD5A1, SRD5A2, SRD5A3, SRD5A3-AS1, SREBF1, SREBF2, SREK1, SREK1IP1, SRF, SRFBP1, SRGAP1, SRGAP2, SRGAP2C,
SRGAP3, SRGAP3-AS2, SRGN, SRI, SRM, SRP14, SRP14-DT, SRP19, SRP54, SRP68, SRP72, SRP72P2, SRP9, SRPK1, SRPK2, SRPK2P1, SRPK3, SRPRA, SRPRB, SRPX, SRPX2, SRR, SRRD, SRRM1, SRRM2,
SRRM2-AS1, SRRM3, SRRM4, SRRM5, SRRT, SRSF1, SRSF10, SRSF11, SRSF2, SRSF3, SRSF4, SRSF5, SRSF6, SRSF7, SRSF8, SRSF9, SRXN1, SS18, SS18L1, SS18L2, SSB, SSBL5P, SSBP1, SSBP2, SSBP3,
SSBP3P5, SSBP4, SSC4D, SSC5D, SSH1, SSH2, SSH3, SSNA1, SSPN, SSPN-AS1, SSPOP, SSR1, SSR1P2, SSR2, SSR3, SSR4, SSR4P1, SSRP1, SSTR1, SSTR2, SSTR3, SSTR5, SSTR5-AS1, SSU72, SSU72-AS1,
SSUH2, SSX2IP, ST13, ST13P15, ST13P17, ST14, ST18, ST20, ST20-MTHFS, ST3GAL1, ST3GAL2, ST3GAL3, ST3GAL4, ST3GAL5, ST3GAL6, ST6GAL1, ST6GAL2, ST6GALNAC1, ST6GALNAC2, ST6GALNAC4, ST6GALNAC5, ST6GALNAC6, ST6GALNAC6-1, ST7-AS1, ST7-AS2,
ST7-OT4, ST7L, ST8SIA1, ST8SIA2, ST8SIA4, ST8SIA5, ST8SIA5-DT, ST8SIA6, STAB1, STAC, STAC3, STAG1, STAG1-DT, STAG2, STAG3, STAG3L3, STAG3L4, STAG3L5P, STAM, STAM-DT, STAM2, STAMBP, STAMBPL1, STAP2, STAR
